increased mitotic index
Schizosaccharomyces pombe, PomBase single-locus phenotype annotations

A cell population phenotype in which the mitotic index is higher than normal. The mitotic index is the proportion of the population undergoing mitosis at any given time.

Identifier: FYPO:0003307
Parent terms: is a cell population phenotype; is a abnormal phenotype

Genes whose perturbation gives this phenotype (7):
- ccq1 (shelterin complex HEAT repeat subunit Ccq1): ccq1+ (wild_type, Knockdown, microscopy) PMID:20709788
- gtb1 (gamma-tubulin): gtb1+ (wild_type, Overexpression, microscopy) PMID:10602257
- mal3 (microtubule-binding protein Mal3): mal3-Q89R (amino_acid_mutation, Overexpression, microscopy) PMID:22134091
- mis4 (adherin Mis4): mis4-242 (amino_acid_mutation, Not assayed or wild type, microscopy) PMID:11882285
- mph1 (dual-specificity protein kinase Mph1): mph1-mis12 (fusion_or_chimera, Not assayed or wild type, microscopy) PMID:22825872; mph1delta(1-302)-mis12 (fusion_or_chimera, Not assayed or wild type, microscopy) PMID:22825872
- ndc80 (protein Ndc80): ndc80delta400-476 (partial_amino_acid_deletion, Not assayed or wild type, microscopy) PMID:21256022; ndc80delta371-476 (partial_amino_acid_deletion, Not assayed or wild type, microscopy) PMID:21256022
- peg1 (CLASP family microtubule-associated protein): cls1-28 (amino_acid_mutation, Not assayed or wild type, microscopy) PMID:31615768
